# gga-miR-1572

Organism: Gallus gallus
Source: miRDB v6.0
Method: targets predicted by MirTarget, scored from 50 to 100; a score above 80 is most likely real

Predicted targets, score 80 to 90 (50):
- BID (BH3 interacting domain death agonist)
- C9ORF152 (chromosome 2 open reading frame, human C9orf152)
- CAMK2G (calcium/calmodulin dependent protein kinase II gamma)
- CAPN2 (calpain 2)
- CASP3 (caspase 3)
- CNTN5 (contactin 5)
- COPS7B (COP9 signalosome subunit 7B)
- CPNE2 (copine 2)
- CUL4A (cullin 4A)
- DAZAP1 (DAZ associated protein 1)
- DNAJC7 (DnaJ heat shock protein family (Hsp40) member C7)
- DPP4 (dipeptidyl peptidase 4)
- DR1 (down-regulator of transcription 1)
- DUSP26 (dual specificity phosphatase 26)
- EDEM3 (ER degradation enhancing alpha-mannosidase like protein 3)
- EDNRA (endothelin receptor type A)
- GABRG1 (gamma-aminobutyric acid type A receptor gamma1 subunit)
- GSTK1 (glutathione S-transferase kappa 1)
- IRAG2 (inositol 1,4,5-triphosphate receptor associated 2)
- ITGA4 (integrin subunit alpha 4)
- ITGB1 (integrin subunit beta 1)
- KCTD9 (potassium channel tetramerization domain containing 9)
- LCA5 (LCA5, lebercilin)
- MAN2A1 (mannosidase alpha class 2A member 1)
- MAPK1IP1L (mitogen-activated protein kinase 1 interacting protein 1-like)
- MKI67 (marker of proliferation Ki-67)
- MMEL1 (membrane metallo-endopeptidase-like 1)
- MYT1 (myelin transcription factor 1)
- PDSS1 (prenyl (decaprenyl) diphosphate synthase, subunit 1)
- PLAT (plasminogen activator, tissue type)
- PRDM11 (PR/SET domain 11)
- PRKAA2 (protein kinase AMP-activated catalytic subunit alpha 2)
- RAB14 (RAB14, member RAS oncogene family)
- RAB43 (RAB43, member RAS oncogene family)
- RC3H2 (ring finger and CCCH-type domains 2)
- RSRC2 (arginine and serine rich coiled-coil 2)
- SCN9A (sodium voltage-gated channel alpha subunit 9)
- SERP1 (stress associated endoplasmic reticulum protein 1)
- SETBP1 (SET binding protein 1)
- STAG2 (stromal antigen 2)
- TBC1D15 (TBC1 domain family member 15)
- TBC1D30 (TBC1 domain family member 30)
- TPP2 (tripeptidyl peptidase 2)
- TSGA10 (testis specific 10)
- TTC3 (tetratricopeptide repeat domain 3)
- ZBED4 (zinc finger BED-type containing 4)
- ZFX (zinc finger protein X)
- ZFYVE1 (zinc finger FYVE-type containing 1)
- ZMAT3 (zinc finger matrin-type 3)
- ZRANB1 (zinc finger RANBP2-type containing 1)

Predicted targets, score 90 to 100 (20):
CRYZ DCLRE1B DENND5B DMRT3 DUSP16 ELK4 HNRNPAB IL7 KDM7A MCM4 MYL4 NAV2 SIAH1 STXBP6 TECRL TRIO TRIP12 VCF1 WWC2 ZNF652

Transcript models since retired from RefSeq, score 80 or more (32):
XM_004936482 XM_015272717 XM_015275289 XM_015275290 XM_015275293 XM_015276970 XM_015281230 XM_015281248 XM_015281249 XM_015281260 XM_015282053 XM_015284630 XM_015287054 XM_015287068 XM_015287073 XM_015288304 XM_015288305 XM_015288306 XM_015288307 XM_015288308 XM_015288309 XM_015288310 XM_015288311 XM_015288313 XM_015288316
XM_015288317 XM_015288323 XM_015292417 XM_015293746 XM_015294053 XM_015299720 XM_415100
